# Rocuronium

Organism: Homo sapiens
Source: DSigDB
Evidence: text mining of abstracts

Genes named with it (5):
- ACHE (acetylcholinesterase (Yt blood group)): PMID 21413422, 21520600, 24215347, 20337001, 20809967, 21682689
- ARSA (arylsulfatase A): PMID 21034625, 23965205, 20394253, 22148083, 21716962, 20661353
- BAG3 (BAG cochaperone 3): PMID 20650793, 20734116, 21770896, 21710766, 19910265, 23762640
- CFB (complement factor B): PMID 23480130, 20622686, 23640435, 23400425, 24971182
- FEZF1 (FEZ family zinc finger 1): PMID 23664256, 21480829, 22111367, 21097420, 22336647, 21547177
